Organism: Homo sapiens
Source: Enrichr library GO Biological Process 2026
Set type: genes annotated to a Gene Ontology biological process
Resource: http://www.geneontology.org/

Genes (11):
SAG, ARRB2, ARRB1, ARR3, GTF2H2, DRD3, GRK3, GRK2, CALCA, ADM, GRK6

Gene set: Desensitization of G Protein-Coupled Receptor Signaling Pathway (GO:0002029)
